# Phenylalanine and tyrosine catabolism

Organism: Homo sapiens
Source: Enrichr library BioPlanet 2019
Set type: genes taking part in a curated pathway
Resource: https://tripod.nih.gov/bioplanet/

Genes (9):
FAH, GSTZ1, HGD, HPD, KYAT1, PAH, PCBD1, QDPR, TAT
